Organism: Rattus norvegicus
Source: Rat Genome Database disease ontology annotations
Evidence codes: ISO sequence orthology

Genes annotated directly (1):
- Atp6v1a (ATPase H+ transporting V1 subunit A): ISO from OMIM; ISO from ClinVar PMID:17576681

Disease: developmental and epileptic encephalopathy 93
A developmental and epileptic encephalopathy characterized by delayed psychomotor development, early-onset refractory seizures, and impaired intellectual development that has material basis in heterozygous mutation in the ATP6V1A gene on chromosome 3q13.31.
Identifier: DOID:0112275
Synonyms: DEE93; IECEE3; infantile or early childhood epileptic encephalopathy 3
Parent terms: is a autosomal dominant disease; is a developmental and epileptic encephalopathy
